Organism: Homo sapiens
Source: Harmonizome dataset CCLE Cell Line Gene Expression Profiles
Set type: cell line
Association: gene-cell line associations by differential expression of gene across cell lines
Measurement: gene expression by microarray

High expression (315):
SLC46A1, PSAPL1, AP1S3, SLC7A6, YTHDF1, COMMD7, VTN, FAM151A, MYL3, ALPI, ARL15, NAALAD2, MYL7, POLDIP2, CLCN5, SOHLH1, KAT14, BTN1A1, LINC00479, KCNJ8, LRP2, SLC2A3, XKRX, CLCN1, SLC1A3,
UBE2D1, TRAPPC2L, FAM131B, ADORA2A-AS1, CYMP, SCAF11, IGF2BP1, MPZL1, BCL2L1, LRRC1, STX3, MAPRE1, APOC3, SLC19A3, STK31, ERVMER34-1, SLC2A8, LOC100506325, LINC00574, VMA12, SH3BGRL2, ANKRD40, FZD5, TMEM185B, SLC35B1,
FUOM, SLC7A7, SC5D, GUCA2A, MRPL44, KCNA7, MRPL27, C2orf72, PKP2, ABCC9, CCDC51, ARL5B, SLCO2B1, SNF8, TMEM97, NPPB, RBP2, ANKRD40CL, HNF4A, SLC37A4, PLAGL2, PHB1, OIT3, MOCS1, VPS26A,
AKR1E2, GREB1L, SPATA2, MRPL10, PEX3, TIMM23, SMTNL2, SULT2A1, APOA1, RGN, LGALS2, PPM1H, C4BPB, ARHGAP28, CENATAC, AQP11, LINC00242, CDK5RAP1, CIDEC, TTR, SYS1, PPP2R1B, DDX21, TNFAIP1, APOA2,
AHSG, PAGE4, AAMDC, SLC7A9, KLHL35, LYRM9, TFAM, CDK1, KRT71, SLC30A2, TIMM8B, FOXRED2, TMEM52B, MAIP1, TCAM1P, DPM1, FAM217B, NOX1, PLA2G12B, DYNLRB1, AMN, IGDCC3, TAF4, NECTIN2, PCYT1B,
DLAT, DPP4, NRBF2, PIK3C2A, IFNGR1, TPK1, GATA6, GLRX3, APOB, EPHA1, RBP4, TMEM117, PRSS35, KITLG, INGX, HPDL, PKDCC, MRS2, ABCA7, SLC6A4, APOH, SOX30, CPA2, MTMR2, ADRM1,
CWC15, SLC25A16, AHCY, SAR1A, CA13, CDHR5, PLEKHB2, AGMAT, SLC67A2, MRPL11, GPC5, LRRC59, ARCN1, CRYBG2, SLC39A14, BTG4, LGALSL, DGAT2, SLC26A8, TBC1D29P, SI, DHRS11, MCRS1, PARD6B, SLC39A5,
TOP6BL, VIL1, CNTN4, NFS1, F2, APOD, KPNB1, MEP1A, RGCC, HSD3B1, REXO2, PCIF1, F7, HIC2, MRPS9, EIF4EBP2, MCUR1, PRSS8, ALG8, SH3RF2, POFUT1, GLB1, DNMT3B, DNA2, ECHS1,
RNF32-DT, AFP, IGFL2, PNPO, FGFR4, OXT, EI24, ZGPAT, GABRA4, PCBD1, SMAD5, CATSPERZ, ATE1, GLYCTK, SLC51B, MAP6, CFTR, TBATA, YWHAB, ASGR2, LRRC46, PDRG1, TBC1D12, CDK7, CHORDC1,
ANO6, PRTG, CYP7A1, EMC8, MBNL3, TMEM86B, APOBEC2, OLR1, WTIP, MTARC1, TMEM170A, C4BPA, PRR5, SPRYD7, NLK, UGP2, RALY, SLC23A3, DDX27, APOM, PLLP, ADAMTSL5, SLC49A4, PLEKHG6, SOAT2,
GABARAPL3, TMEM126B, CYB5B, KIN, TOMM34, ORM2, RCE1, CALCOCO2, NEU1, SIRAL1, GDPD2, HSDL2, CSE1L, GPC3, PPP1R2, MPP7, SP5, PGC, SPECC1, HNF1A, TAGLN, INPP5A, UPB1, APOE, TRPC4AP,
TUBGCP2, MORN3, ITIH2, LOC100505870, SLC2A1, FBXO2, BTNL8, SERPINA10, KIFBP, SPRING1, PDE6A, MYH4, SLC38A9, ECD, ZCCHC9, FGG, AKR1D1, SMYD2, TRAV26-2, CGN, LRRC72, PNPT1, FDX1, RAB1A, EIF6,
CCDC141, ZMYND11, DZANK1, CCNYL1, DIO1, PICALM, CENPN, SLC43A2, EMG1, CASP5, CPNE1, C3orf52, STARD10, HAAO, EPB41L5

Low expression (161):
DIRAS2, MAP2K5, KLHL28, PTAR1, TM2D1, SMC5, ZFAND5, BBX, CSF2, EFCAB7, PHF21A, ERCC4, TRIML1, C9orf85, RPF1, PKN3, DNASE2, YTHDF2, ATR, XIRP1, UBQLNL, ALMS1, ZBTB7A, PDCL2, MGC34800,
EPG5, CD28, LOC100507054, SLC24A1, S100PBP, PLGRKT, MYCT1, DORIP1, CIBAR1-DT, TMEM59, MTF1, AGO3, SLC25A12, CFHR2, CD47, PCDHB13, FBXL20, CCDC146, ART1, MRPS21, ERCC1, FAM120A, VPS45, PEF1, SERGEF,
RPAP2, DCAF10, SPIDR, LOC100507537, TOGARAM1, ABLIM2, CXCL14, ZNF76, DDX60, SMAP2, LOC100128288, QRFPR, VPS13A, TCEANC2, SPACA9, MBD5, HYLS1, JAK2, SZT2, RABGAP1L, IL2RB, SCLT1, GUK1, MAN1A2, DNAI4,
PCDH11Y, SPMIP9, ZMYM4, TSC22D3, BKGD, LTB4R2, ETFDH, KIAA0586, C9orf40, ANKRA2, SNX29, PHACTR4, PCDHB12, COPG2, OMA1, ANKRD33, TSSK1B, KLHL41, APH1A, BCAS2, SLC25A35, PRPF39, ZZZ3, USP33, IGLV3-19,
PDE6D, KIRREL3, OR52A1, PRLHR, BRD10, IL11RA, ZNF337, C1QTNF9, LOC100130458, NIPAL3, CEP78, MAP7D1, RHPN1-AS1, LOC100505942, SACS-AS1, ETV2, HMG20B, ZNF584, POLR3GL, KDM4A, KLKB1, HRCT1, NECTIN4, KLHL10, WDR19,
DCAKD, CCL1, EYA3, SMARCA2, PITPNC1, ADPRM, TMEM107, TAF12, DMPK, CHRNB1, CIITA, ALCAM, ZNF446, CCL26, CHADL, MCEMP1, PSMA8, AP4B1, SRSF4, SNIP1, SMG7-AS1, GNG3, SRSF11, GTF2B, ANKRD13C-DT,
ANKDD1A, POPDC1-AS1, CCDC7, OLFM4, TEX22, PPARD, ATOSA, ATP7A, NMRK1, GMEB1, WDR54

Gene list: C2BBE1
The C2BBe1 (brush border expressing) cell line was cloned in 1988 from the Caco-2 cell line by limiting dilution. (BRENDA Tissue and Enzyme Source Ontology, BTO_0005156)
